STRADB (Homo sapiens): relations recorded in MSigDB transcription factor motif sets

STRADB has its expression controlled by BACH1; BACH2; ESRRA; JUN; MEF2A; RORA; RXRB; ZEB1.